negative regulation of protein autoubiquitination
Sus scrofa, Gene Ontology annotations

Any process that stops, prevents or reduces the frequency, rate or extent of protein autoubiquitination.

Identifier: GO:1905524
Synonyms: down regulation of protein auto-ubiquitination; down regulation of protein auto-ubiquitinylation; down regulation of protein autoubiquitination; down regulation of protein autoubiquitinylation; down regulation of protein self-ubiquitination; down regulation of protein self-ubiquitinylation
Parent terms: is a negative regulation of protein ubiquitination; is a regulation of protein autoubiquitination
Regulates: negatively regulates protein autoubiquitination
Aspect: biological process
Evidence codes: IEA electronic annotation

Genes annotated directly (1):
- MARCHF7 (membrane associated ring-CH-type finger 7): involved in, IEA
